PMC11044150__F10
Homo sapiens, Harmonizome dataset PFOCR Pathway Figure Associations 2024

Modulating the MAPK signaling pathway of LQZ against AD (Pathway Figure Optical Character Recognition, )

Study: PMC11044150
Link: https://pfocr.wikipathways.org/figures/PMC11044150__F10.html
Set type: pathway
Association: protein-pathway associations extracted from figures in published literature
Measurement: association by literature curation

Genes (8):
- EGF (epidermal growth factor)
- ELK1 (ETS transcription factor ELK1)
- GRB2 (growth factor receptor bound protein 2)
- MAX (MYC associated transcriptional regulator X)
- MYD88 (MYD88 innate immune signal transduction adaptor)
- TAB1 (TGF-beta activated kinase 1 (MAP3K7) binding protein 1)
- TNF (tumor necrosis factor)
- TRAF6 (TNF receptor associated factor 6)
